# DUSP3

Organism: Homo sapiens
Source: miEAA, NPInter mature

microRNAs (64):
- hsa-miR-10b-3p
- hsa-miR-1246
- hsa-miR-1261
- hsa-miR-1266-5p
- hsa-miR-130a-3p
- hsa-miR-1324
- hsa-miR-134-5p
- hsa-miR-138-2-3p
- hsa-miR-141-3p
- hsa-miR-148a-3p
- hsa-miR-148b-3p
- hsa-miR-191-3p
- hsa-miR-198
- hsa-miR-200a-3p
- hsa-miR-204-5p
- hsa-miR-208a-3p
- hsa-miR-208b-3p
- hsa-miR-211-5p
- hsa-miR-2115-3p
- hsa-miR-23a-3p
- hsa-miR-23b-3p
- hsa-miR-29a-3p
- hsa-miR-300
- hsa-miR-302a-3p
- hsa-miR-30b-3p
- hsa-miR-3118
- hsa-miR-3127-5p
- hsa-miR-3149
- hsa-miR-3150a-3p
- hsa-miR-3180-3p
- hsa-miR-3192-5p
- hsa-miR-365a-3p
- hsa-miR-373-3p
- hsa-miR-379-3p
- hsa-miR-380-3p
- hsa-miR-381-3p
- hsa-miR-411-3p
- hsa-miR-4266
- hsa-miR-4277
- hsa-miR-4287
- hsa-miR-4299
- hsa-miR-499a-3p
- hsa-miR-516a-3p
- hsa-miR-516b-3p
- hsa-miR-520a-3p
- hsa-miR-525-3p
- hsa-miR-548q
- hsa-miR-548s
- hsa-miR-548t-5p
- hsa-miR-561-3p
- hsa-miR-598-3p
- hsa-miR-616-3p
- hsa-miR-617
- hsa-miR-618
- hsa-miR-629-3p
- hsa-miR-641
- hsa-miR-664a-3p
- hsa-miR-668-3p
- hsa-miR-7-2-3p
- hsa-miR-758-3p
- hsa-miR-922
- hsa-miR-939-5p
- hsa-miR-95-3p
- hsa-miR-98-5p
